# diabetes, type 1

Organism: Homo sapiens
Source: Harmonizome dataset GAD Gene-Disease Associations
Set type: disease
Association: gene-disease associations curated from genetic association studies
Measurement: genetic association by data aggregation from genome-wide association and other genetic association studies

disease cluster belonging to disease group immune (Genetic Association Database)

Genes (280):
ABO, ACE, ACP1, ADA, ADD2, ADK, ADRB2, AGER, AGPAT1, AGT, AGTR1, AGTR2, AIF1, AIRE, AKR1B1, APOC3, APOE, APOM, B2M, B4GALNT1, BACH2, BANK1, BCL2, BID, BNC2,
BTLA, BTN3A2, BTNL2, C1QTNF6, C2, C5, C6orf47, CALD1, CAPSL, CARS1, CASP7, CBLB, CCL2, CCL21, CCN2, CCR2, CCR5, CD14, CD226, CD28, CD3E, CD4, CD40, CD58, CD69,
CDK2, CDK6, CDKAL1, CFB, CLEC16A, CLIC1, CNDP1, CNDP2, COL11A2, CP, CR1, CTLA4, CTSH, CXCL10, CXCL12, CXCL9, CYBA, CYP2D6, DBP, DCN, DDAH2, DEFB1, DLK1, ELMO1, ERAP1,
ERBB3, ETS1, FABP2, FADD, FAM167A, FOXP3, FRMD3, G6PC1, G6PD, GAD1, GAD2, GAL, GALNT3, GCK, GHR, GLIS3, GNB3, GSC, GSTM1, GSTT1, HAVCR2, HHEX, HLA-A, HLA-B, HLA-C,
HLA-DPA1, HLA-DPB1, HLA-DQA1, HLA-DQB1, HLA-DRA, HLA-DRB1, HLA-DRB5, HLA-G, HNF1A, HNF4A, HP, HSD11B2, HSPA1A, HSPA1B, HSPA1L, HSPG2, ICAM1, ICOS, IDE, IFIH1, IFNG, IGF2, IGFBP2, IGFBP5, IKZF4,
IL10, IL12A, IL12B, IL13, IL18, IL18RAP, IL19, IL1A, IL1B, IL1R1, IL1RN, IL2, IL20, IL21, IL27, IL2RA, IL4, IL4R, IL6, IL7R, INS, INSR, IRS1, IRS2, ITGAM,
ITPR3, KCNJ11, KIF5A, KIR2DL1, KIR2DL2, KIR2DL3, KIR2DL4, KIR2DL5A, KIR2DS1, KIR2DS2, KIR2DS3, KIR2DS4, KIR2DS5, KIR3DL1, KIR3DL2, KIR3DL3, KIR3DS1, KLRA1P, LEP, LEPR, LPAR3, LPL, LPP, LRP5, LST1,
LTA, MBL2, MICA, MIOX, MOG, MSH5, MTHFR, MTRR, MYO9B, NAA25, NAT2, NEUROD1, NEUROD2, NFKB1, NFKBIL1, NLRP1, NOD2, NOS2, NOS3, NOTCH4, NQO1, NRP1, NUDT1, OAS1, OAS2,
OAS3, PAX4, PCSK1, PDCD1, PDCD2, PDX1, PGM1, PHOX2B, POLG, PON1, PPARG, PPT2, PRKCQ, PRRC2A, PRRT1, PRSS16, PSMB1, PSMB8, PSMB9, PTPN2, PTPN22, PTPRN, PYGL, RAB5B, RASGRP1,
RGS1, RING1, RNF5, SCN5A, SELL, SH2B3, SLC11A1, SLC29A3, SLC30A8, SLC9A1, SMAD1, SMAD3, SMAD4, SMAD5, SOD2, SORCS1, STAT3, STAT4, SUMO4, SUOX, TADA1, TAF5L, TAGAP, TAP1, TAP2,
TBP, TCF7, TGFB1, TH, THY1, TLR2, TLR3, TLR4, TMPO, TNF, TNFAIP3, TNFRSF14, TNFRSF1A, TNFRSF1B, TNFRSF25, TNFRSF8, TNFSF8, TNXB, TRAF1, TSBP1, TWNK, TXN, TYK2, UBASH3A, UNC13B,
VDR, VEGFA, WDR72, XYLT2, ZMIZ1
